# regulation of cardiac muscle cell membrane potential

Organism: Canis lupus familiaris
Source: Gene Ontology annotations
Aspect: biological process
Evidence codes: IBA biological aspect of ancestor; IDA direct assay; IEA electronic annotation

Any process that modulates the establishment or extent of a membrane potential in a cardiac muscle cell (a cardiomyocyte). A membrane potential is the electric potential existing across any membrane arising from charges in the membrane itself and from the charges present in the media on either side of the membrane.

Genes annotated directly (3):
- ATP2A2 (ATPase sarcoplasmic/endoplasmic reticulum Ca2+ transporting 2): involved in, IEA
- FXYD1 (FXYD domain containing ion transport regulator 1): involved in, IEA
- TRDN (triadin): involved in, IDA PMID:15731460; IBA; IEA

Identifier: GO:0086036
Parent terms: is a regulation of membrane potential
